Gene set: perilemniscal isthmic area
Species: Mus musculus (genes given as human orthologs)
Database: Harmonizome dataset Allen Brain Atlas Adult Mouse Brain Tissue Gene Expression Profiles
Set type: tissue
Association: gene-tissue associations by differential expression of gene across tissues
Measurement: gene expression by in situ hybridization

High expression (413):
RAD21, C19orf38, PRR16, ZBTB44, MROH9, NEK3, C3AR1, CECR2, CRYGB, TAMM41, ZFP28, ATP2B3, ADGRG6, GSTCD, COMMD7, ME1, SHROOM4, CIP2A, SUN3, USP18, OAS2, NR6A1, KLK10, DHX35, EN2,
PHTF1, CATSPERG, WDFY2, OR51D1, NINL, GIGYF2, MRC2, BTNL9, CSF2RA, CFAP184, EIF2B1, PCDHGB3, NHEJ1, APOH, UGT2B17, AP5B1, PRKAG3, NEK2, KIF22, CAD, KLHDC7A, STX18, CITED1, HUS1, PHF8,
ANKRD53, IQCF5, LIPK, FAM221B, TMEM260, EIF4A2, COL1A2, OR8I2, SULT6B1, PEDS1, POU4F2, MMP21, PXK, POLG2, FAM151B, CSF3R, RPE65, RPGRIP1L, OPTC, ZNF219, DRD5, UPK2, ZNF638, SLC6A20, RAD54B,
XCR1, ARL9, WASHC4, TBPL2, TACR2, POU2AF2, VGLL1, WBP2NL, ANKRD44, TUFT1, RECQL, ERRFI1, MAP3K14, CFL1, SACK1C, CENPI, SLC47A1, PARP12, TSPO2, CFAP119, MAP3K6, CLEC4M, KCNQ1, PALLD, LRIG3,
ZNF526, DOCK5, SGF29, METTL16, NID1, IFNA4, SMC2, COL18A1, PTPN21, RRP1B, SPECC1, HEPACAM, CHGB, SEMA7A, ZNF551, INSM1, ITIH2, COXFA4L2, SMIM1, TAF4B, CD37, PDCD2L, ANXA1, NKAIN1, RPP25,
OR13D1, RBM39, NLRC3, VSIG10L, PTH, MLPH, CYB5R2, CST5, C6orf118, TMEM64, PTPRC, PEG3, TCF7L1, IRX1, MMP10, MYF6, RP2, KLF11, KITLG, XAF1, PAPOLB, RRAS, ZNF711, PLXDC1, AIRIM,
SYCP1, BATF3, MBD3L1, ROBO3, GJA5, LHPP, ACSBG1, MSH4, PAX5, KRT39, H2BW2, LRRC19, ABCA1, GAREM2, CSRP3, CKAP5, ASTN2, GGPS1, NUDT2, TMEM174, LTBP4, TSKS, EFCC1, SIMC1, WNT5B,
EMILIN1, ZNF583, S100A14, PTPRM, DECR1, LRRC75B, NEUROG2, PTH2R, EFNA2, RPS20, RHOH, OR4K2, PES1, PIGN, DDX51, BNC2, WRN, TAS2R31, VSX1, GPR137C, EXPH5, ASPG, RGS9BP, ATPSCKMT, BNIP5,
TIMP4, UBE2C, ITPRIPL2, SLC26A11, COL1A1, STK35, PRDM11, GATA4, TEP1, MYBPC3, RLIG1, TMEM95, FGF7, ODF2, PNPLA3, ZNF397, CASQ2, BMP5, LHX1, OGG1, CYTH4, DIPK2A, TJP2, MCAT, ZKSCAN1,
IL38, C1orf185, MMS22L, PHACTR3, ACOT2, RASA3, TUBB3, POLR3GL, B3GALNT2, PRSS57, APPL2, CEP76, FERMT1, HTRA4, ABHD15, PABPC1L, GSAP, GJD3, THRAP3, PCP2, IRX4, AP1S2, HBEGF, GPR39, GRID2,
RUNDC3B, C4orf36, FAM181B, POMT1, TBC1D5, GNG13, ARHGAP5, PLA2G4E, FTO, NEUROD1, PDXP, LOC100507656, ZNF449, RPS6KA1, EPHB1, RICTOR, SALL2, PHLDA1, HACL2, SOCS4, KCNMB2, PLAT, FILIP1L, H2BC18, VSIG4,
LGI4, LEMD2, C5orf46, PRDM14, KRT27, ZNF189, RDH11, ORAI3, RHBDL2, ATXN3, LYPD6B, ARK2N, BMP8A, GDF10, PRMT2IP, ITGB7, SYNDIG1, C16orf90, OR51A7, HPSE, CD300A, OASL, SLC38A11, KCNK5, CNR1,
MAD2L1BP, SLC9A3, S100A1, SLC45A4, METRN, MAGEE2, HEATR5A, TMX3, SOS1, FHIT, SLC22A4, PAQR6, SPAM1, ARPC5L, C1orf21, ADAM11, PRKG1, SLC4A4, CCPG1, ACTN2, BFSP1, ZIC3, CPXM2, ST3GAL2, PTPRR,
FABP4, MCOLN3, STAG2, TRPM8, RHOBTB1, C8A, CACYBP, PLAG1, MAD2L1, TBX4, LPO, ATN1, SLC46A3, CDKN1B, GDPD1, ATP2A3, ARHGAP31, FAR2, FAM107B, C15orf40, ZBTB46, RIPOR3, PCDHAC2, RRN3, FIRRM,
PARD3B, COL4A6, DALRD3, CCDC14, PHETA2, ZFP90, LOC730159, MAX, SLC1A3, MAGEA10, TMEM150B, RBM8A, S100A6, PPIL4, FCGRT, WASHC3, IKZF4, ITK, LPCAT2, WDR54, MCMDC2, SPEM1, PDE5A, TNFRSF13C, SVEP1,
CGRRF1, ZBTB39, PDP2, CADM3, USP6NL, SPIC, LRIG1, TESPA1, EPB41L4A, DNAH7, GPR63, CLSTN3, KRT79, GLDN, MMP27, PCED1A, NUFIP2, MEX3C, TLL1, SLC30A8, IL18R1, IL12A, HUNK, AGK, TSEN2,
ZIC2, OR1M1, UBD, HCFC1R1, SLC6A12, CHD7, IFTAP, ARAP1, HK2, GEMIN8, TNC, SPRY3, LRCOL1

Low expression (376):
GP6 SLC25A32 KPRP PRPF40B FAM53A MZF1 CETN3 MICU2 TAF12 OR4C45 SLC35B3 PLPP2 THUMPD1 MIOS BAIAP2L2 LEFTY2 ASB14 CCDC185 LYPD3 LYPD4 IFIT1 IZUMO1R CD46 BCL3 ELF4
ACMSD PPP1CA ZFP3 ADAMTS6 IGSF6 PRPSAP1 SLC75A1 COQ8B TLCD2 SMIM23 TRAPPC3L PLIN1 ITGA1 MACO1 SFT2D2 TARM1 LOC100130301 SPN MYL6B TBC1D32 SPATA24 ARL6 ABCB4 MCM4 GEMIN5
OR1S1 TBXT VPS4A OTOR ACAP2 PUM1 PHOX2A OR4M1 TGM6 ADRA2B SAMD4B CCDC134 FANCG FARS2 SPATA13 TM7SF2 ANKRD28 ZC2HC1A TOR4A CCNJ PATE2 EXOC7 CDA POC1A C22orf23
DPEP2 VKORC1 PTRH2 UTP25 REG1A PRKAB1 DLGAP5 PTGS2 FBXL6 RBM4B SLC5A8 WDR74 CRPPA MYL12B SULT1C2 MNX1 CNMD NR2C2AP PYROXD2 TMTC3 RAD54L SH3RF3 BEND3 LPXN TPP2
MRPS23 GAS2L1 OR8D4 MOV10L1 PDC MTMR6 ARL15 TMEM209 C10orf62 TMEM237 FOXF1 ALKBH8 DRC9 AUNIP DDIT4L L3HYPDH SPACA9 SLC35D2 BPIFB1 CFAP65 TNN GSTM1 SLC10A1 C20orf173 NEURL1B
COP1 PCDH9 HSD17B14 CEP70 MIER2 SPINK8 SEC16A EMILIN3 IGSF1 NKAIN2 KRT84 CCDC117 ISY1-RAB43 WDR86 PALB2 GPR61 FANCD2OS NEK5 TRAK2 RABGAP1L ZSCAN12 EDEM1 CNGA4 FOXG1 YES1
KRTCAP2 PTBP3 ZC2HC1B LRRC55 HOXB3 EAF2 GTF3C5 DEPDC7 SURF6 SIM1 PLAC8 CXorf65 ENTREP1 EXTL1 NEURL2 SEPTIN1 MYO5B TEX46 CD5L LRRC57 BRME1 KLHL32 SIPA1L3 PRAP1 LIG4
FCF1 TMEM52 ANKRD46 ZNF395 RNF121 IFT56 AZIN1 TMEM120B FGL1 CCDC54 ZDHHC21 SLC26A2 BMP1 TMEM248 TAPBPL EMX2 XCL1 CRYM F13A1 APCS IL6R TBC1D8B TMEM62 TIPARP MRPL30
RNF186 FAM161A CSNK1G3 PEBP4 RIOK1 THRB RD3 IBA57 CXCL16 BHMT2 UTP18 AQR TEX44 DDX3X TSEN34 PON3 HS3ST2 NRM NPM3 NIN DNAJC17 EVA1B C5 OR10Q1 NIPSNAP3A
CDKL4 LAT2 PEAK1 PKD1L2 TMEM183A SPATA31G1 USP53 PHF21B NR5A1 GABPA NPBWR1 KLRB1 SMCO1 DDX3Y RHBDF1 MRPS31 EVI2B NODAL IQCE CHEK1 YBX1 PTGR1 HMGXB3 AP3B1 ARHGAP25
FOSL1 DNAH2 IL18BP PAG1 GDF5 TGM5 NUAK1 GRHL1 RINL LILRB3 C6orf141 CADM2 SALL3 TTC12 OTULINL VSTM4 ATP6V1E1 SLC44A3 NOTO TRPM5 CTBP1 HSD17B10 MID1 HEBP2 LEMD3
GAS2L3 TLR9 C4orf51 NADSYN1 HSF2 SCN7A ALDH3B1 USP12 PNLIPRP1 NXN LYG2 CLCA2 ELMO3 TYRP1 CPA5 TAB2 C1orf210 COMMD3-BMI1 B3GNT3 ARPC1A ZNF799 FABP3 MYG1 HIVEP3 MOCOS
PRPF4 ZC3H12B MB PPP1R2 EYA4 ZNF416 BRIP1 CLEC4D TMEM161B ZBTB2 SRD5A3 CDC42BPG MAP9 PLAAT5 CWC22 ARID5A CMPK1 IL12RB1 MIA2 LRRC8D MYRIP TSSK4 OR10V1 ZNF865 PLA2G4A
PLAUR HAUS1 SNTG2 ZNF474 EPS8L1 LRRC46 ADGRG4 ALPK3 ODAD3 VIPR1 PPIL1 MR1 EBPL KRCC1 RAVER1 LRRC30 MARCO NPFF MANSC4 MED10 SYDE2 PID1 XPNPEP2 DPM3 B3GALT1
GSX1 UFL1 ASH1L ANGEL2 OR13C8 POLD4 MPZL3 TXN2 RAMP1 MATN2 DNAH9 MUSK ATG9B SLPI AP1G1 SMG8 SYN1 CHRNA1 NDUFA7 DPPA2 GPR155 GPRIN2 TBC1D10C OR6N1 GPR62
CCS
